Organism: Mus musculus
Source: miEAA, GO Annotations indirect mature

microRNAs (39):
mmu-let-7b-5p, mmu-miR-122-5p, mmu-miR-124-3p, mmu-miR-129-1-3p, mmu-miR-129-2-3p, mmu-miR-149-5p, mmu-miR-17-5p, mmu-miR-1896, mmu-miR-24-3p, mmu-miR-26a-5p, mmu-miR-26b-5p, mmu-miR-28b, mmu-miR-28c, mmu-miR-296-5p, mmu-miR-3064-5p, mmu-miR-3085-3p, mmu-miR-3097-3p, mmu-miR-30e-5p, mmu-miR-3110-3p, mmu-miR-329-3p, mmu-miR-340-5p, mmu-miR-3470a, mmu-miR-362-3p, mmu-miR-425-5p, mmu-miR-466d-5p,
mmu-miR-466f-3p, mmu-miR-466i-5p, mmu-miR-466k, mmu-miR-466l-5p, mmu-miR-466q, mmu-miR-467f, mmu-miR-488-5p, mmu-miR-489-3p, mmu-miR-509-5p, mmu-miR-5101, mmu-miR-5133, mmu-miR-669c-3p, mmu-miR-717, mmu-miR-878-3p

microRNA set: L-arginine transmembrane transport (GO:1903826)
